Organism: Danio rerio
Source: Alliance of Genome Resources curated wild-type expression
Aspect: zebrafish anatomy

Genes expressed here (5):
- rxfp1 (relaxin family peptide receptor 1): (Larval:Protruding-mouth, RNA in situ) PMID:21158758; (Hatching:Long-pec, RNA in situ) PMID:21158758; 1 more
- npy (neuropeptide Y): (Adult, immunohistochemistry) PMID:34359098
- sox10 (SRY-box transcription factor 10): (Hatching:Long-pec, RNA in situ) PMID:16291787
- gnrh3 (gonadotropin-releasing hormone 3): (Larval:Day 5, RNA in situ) PMID:17036230; (Adult, immunohistochemistry) PMID:28430864; 5 more
- cyp19a1b (cytochrome P450 family 19 subfamily A member 1b): (Larval:Protruding-mouth, RNA in situ) PMID:18041942

Structure: terminal nerve
The terminal nerve, located anterior to cranial nerve I, is comprised of a group of cells with somata adjacent to the olfactory bulb and processes that extend anteriorly to the olfactory epithelium and posteriorly to the telencephalon. In teleost fish an additional group of axons extends along the optic tract and delivers putative neuromodulators to the retina.  It is thought to develop from cranial neural crest.
Identifier: ZFA:0001356
Synonyms: nervus terminalis
Parent terms: is a cranial nerve
